Organism: Homo sapiens
Source: miEAA, miRPathDB GO Biological process mature

microRNAs (5):
hsa-miR-1-3p, hsa-miR-133a-3p, hsa-miR-196b-5p, hsa-miR-199a-5p, hsa-miR-206

microRNA set: regulation of muscle contraction
